microRNA set: Bcl2l13
Species: Mus musculus
Database: miEAA, miRTarBase mature

microRNAs (1):
- mmu-miR-541-5p
